Organism: Rattus norvegicus
Source: Rat Genome Database disease ontology annotations
Evidence codes: ISO sequence orthology

Genes annotated directly (1):
- Odad1 (outer dynein arm docking complex subunit 1): ISO from OMIM; ISO from ClinVar PMID:16199547

Disease: primary ciliary dyskinesia 20
A primary ciliary dyskinesia that is characterized by autosomal recessive inheritance with outer dynein arm defect, infantile onset of chronic sinopulmonary infections, and variable occurence of laterality defects and has material basis in homozygous or compound heterozygous mutation in the CCDC114 gene on chromosome 19q13.
Identifier: DOID:0110625
Synonyms: CILD20; CILIARY DYSKINESIA, PRIMARY, 20, WITH OR WITHOUT SITUS INVERSUS; ODAD1-RELATED CONDITION
Parent terms: is a primary ciliary dyskinesia
